Organism: Homo sapiens
Source: Enrichr library Rare Diseases GeneRIF ARCHS4 Predictions
Set type: genes associated with a disease
Resource: https://www.ncbi.nlm.nih.gov/gene/about-generif

Genes (200):
ARHGAP4, PRKCD, MX2, LCP2, TLN1, ELF4, AQP9, GRK6, SIRPA, GRK2, C5AR1, SBNO2, PIK3AP1, IRF1, HLA-E, ADAM8, LRCH4, MOB3C, ZC3H12A, CEBPB, SLC15A3, PTK2B, ADGRE5, NCF1, NOD2,
HLA-A, MAP3K3, ADGRE2, RASSF5, TRAPPC10, GBP2, STAT5A, CSF2RB, NFKB2, MAPKAPK2, TNFRSF1B, FGR, EVI2B, NBEAL2, DOK3, OGFR, UNC93B1, SIGLEC9, ARHGAP25, VAV1, TEP1, TYROBP, EHBP1L1, CYBA, MGAT1,
NLRC5, ANXA11, NCF1B, TMEM127, SPI1, EMILIN2, GMIP, PLEKHO2, LGALS9, LILRB2, ARRB2, BCL3, PTPN6, GAK, CTSS, IL17RA, GRN, LITAF, CYTH1, CYTH4, SIPA1, PTAFR, CD68, NPL, FBRS,
CHST11, RHOG, SMAP2, AOAH, PPM1M, RAPGEF1, CYBB, HCLS1, ARHGEF2, DOCK2, PARP10, NFAM1, PTPRJ, TYMP, WIPF1, IL4R, CCDC88B, STX11, MOB3A, SLC43A2, ADCY7, AMPD3, STAT6, PIK3CD, HCK,
ARHGAP45, TRIM25, IRF5, APBB1IP, RPS6KA1, RELB, TNFRSF14, AKNA, DOCK8, SUN2, PLEKHO1, KLF13, RELT, MYO1F, CHST15, ALOX5, IL6R, CCR5, GPSM3, FCGRT, AP5B1, TICAM1, LILRA6, RNF19B, WAS,
ITGAX, ACSL1, LSP1, NCF1C, CD4, PARVG, ARHGAP27, CD53, OSCAR, MAN2B1, ABCA7, CCR1, NINJ1, MYO1G, MPEG1, ARAP1, NCKAP1L, EHD1, NADK, TLR4, LRRC25, ITGAM, CTSZ, EFHD2, ELL,
NCF4, LYN, NCF2, APOBR, FMNL1, MAP2K3, TCIRG1, TYK2, TOM1, ARHGAP30, CSK, SH3BP1, LRP10, PILRA, LILRB3, THEMIS2, ARHGEF1, UNC13D, TAP1, TGFB1, VASP, CORO1A, MYO9B, FERMT3, TLR2,
TFEB, SECTM1, PLCB2, TNIP1, CDC42SE1, PIK3R5, TBXAS1, SQOR, LILRB1, RIN3, HK3, PPP1R18, VSIR, STXBP2, LCP1, TLR8, STK40, SHKBP1, HLA-B, TNFAIP2, TRAF1, CTDSP1, IL10RA, GNAI2, LAPTM5

Set: Splenomegaly
